Organism: Rattus norvegicus
Source: Rat Genome Database disease ontology annotations
Evidence codes: IMP mutant phenotype; ISO sequence orthology

Genes annotated directly (3):
- Ctsb (cathepsin B): IMP PMID:18638529
- Jun (Jun proto-oncogene, AP-1 transcription factor subunit): ISO from CTD PMID:15515958
- S100b (S100 calcium binding protein B): ISO from CTD PMID:30076900

Disease: Mercury Poisoning, Nervous System
Neurologic disorders associated with exposure to inorganic and organic forms of MERCURY. Acute intoxication may be associated with gastrointestinal disturbances, mental status changes, and PARAPARESIS. Chronic exposure to inorganic mercury usually occurs in industrial workers, and manifests as mental confusion, prominent behavioral changes (including psychosis), DYSKINESIAS, and NEURITIS. Alkyl mercury poisoning may occur through ingestion of contaminated seafood or grain, and its characteristic features include POLYNEUROPATHY; ATAXIA; vision loss; NYSTAGMUS, PATHOLOGIC; and DEAFNESS. (From Joynt, Clinical Neurology, 1997, Ch20, pp10-15)
Identifier: DOID:9004871
Synonyms: Inorganic Mercury Poisoning; Mad Hatter's Disease; Mad Hatter Disease; Mad Hatter Diseases; Mad Hatters Disease; Mercurial Neuroanesthenia
Parent terms: is a Heavy Metal Poisoning, Nervous System; is a Mercury Poisoning
